integrin complex
Homo sapiens, Gene Ontology annotations

A protein complex that is composed of one alpha subunit and one beta subunit, both of which are members of the integrin superfamily of cell adhesion receptors; the complex spans the plasma membrane and binds to extracellular matrix ligands, cell-surface ligands, and soluble ligands.

Identifier: GO:0008305
Parent terms: is a protein complex involved in cell adhesion; is a plasma membrane signaling receptor complex
Child terms with annotated genes: integrin alpha1-beta1 complex (2); integrin alpha2-beta1 complex (3); integrin alpha3-beta1 complex (2); integrin alpha4-beta1 complex (3); integrin alpha4-beta7 complex (2); integrin alpha5-beta1 complex (2); integrin alpha6-beta1 complex (2); integrin alpha6-beta4 complex (1); integrin alpha7-beta1 complex (1); integrin alpha8-beta1 complex (2); integrin alpha9-beta1 complex (2); integrin alpha10-beta1 complex (2); integrin alpha11-beta1 complex (2); integrin alphav-beta1 complex (2); integrin alphav-beta3 complex (2); integrin alphav-beta5 complex (2); integrin alphav-beta6 complex (2); integrin alphav-beta8 complex (2); integrin alphaL-beta2 complex (2); integrin alphaM-beta2 complex (2); integrin alphaX-beta2 complex (2); integrin alphaD-beta2 complex (2); integrin alphaE-beta7 complex (2); integrin alphaIIb-beta3 complex (2)
Aspect: cellular component
Evidence codes: IBA biological aspect of ancestor; IC inferred by curator; IDA direct assay; IEA electronic annotation; NAS non-traceable author statement; TAS traceable author statement

Genes annotated directly (27):
- ITGA1 (integrin subunit alpha 1): part of, TAS PMID:8428973; IEA
- ITGA10 (integrin subunit alpha 10): part of, TAS PMID:9685391; IEA
- ITGA11 (integrin subunit alpha 11): part of, TAS PMID:10486209; IEA
- ITGA2 (integrin subunit alpha 2): part of, TAS PMID:2545729; IEA
- ITGA2B (integrin subunit alpha 2b): part of, IEA
- ITGA3 (integrin subunit alpha 3): part of, TAS PMID:1655803; NAS PMID:19693543; IEA; IBA
- ITGA4 (integrin subunit alpha 4): part of, IEA
- ITGA5 (integrin subunit alpha 5): part of, TAS PMID:2454952; IEA
- ITGA6 (integrin subunit alpha 6): part of, IEA
- ITGA7 (integrin subunit alpha 7): part of, IEA; IBA
- ITGA8 (integrin subunit alpha 8): part of, TAS PMID:7768999; IEA; IBA
- ITGA9 (integrin subunit alpha 9): part of, TAS PMID:8245132; IEA
- ITGAD (integrin subunit alpha D): part of, TAS PMID:20187620; IEA; IBA
- ITGAE (integrin subunit alpha E): part of, TAS PMID:8119947; IEA; IBA
- ITGAL (integrin subunit alpha L): part of, TAS PMID:2537322; NAS PMID:8103515; IEA
- ITGAM (integrin subunit alpha M): part of, TAS PMID:2563162; IEA
- ITGAV (integrin subunit alpha V): part of, NAS PMID:11877390; IDA PMID:15215180; IEA
- ITGAX (integrin subunit alpha X): part of, TAS PMID:2303426; IEA
- ITGB1 (integrin subunit beta 1): part of, IC PMID:10655584; IBA
- ITGB2 (integrin subunit beta 2): part of, NAS PMID:12885943; TAS PMID:1683838; IBA
- ITGB3 (integrin subunit beta 3): part of, TAS PMID:1438206; IDA PMID:15215180; NAS PMID:19693543; IBA; 1 more
- ITGB4 (integrin subunit beta 4): part of, TAS PMID:7545057; IEA; IBA
- ITGB5 (integrin subunit beta 5): part of, IBA
- ITGB6 (integrin subunit beta 6): part of, TAS PMID:2365683
- ITGB7 (integrin subunit beta 7): part of, TAS PMID:2040616; IBA; IEA
- ITGB8 (integrin subunit beta 8): part of, TAS PMID:1918072; IBA
- ITGBL1 (integrin subunit beta like 1): part of, IBA

Further genes annotated to more specific terms (2):
LYN, EMILIN1
